Organism: Drosophila melanogaster
Source: Alliance of Genome Resources disease annotations
Evidence codes: IEA electronic annotation

Associated genes (1):
- Spred (Sprouty-related protein with EVH-1 domain): implicated via orthology, IEA based on SPRED1 (Hsa)

Disease: Legius syndrome
A RASopathy characterized by multiple cafe-au-lait macules and possible skin fold freckling without neurofibromas, optic gliomas, or Lisch nodules that has material basis in heterozygous mutation in the SPRED1 gene on chromosome 15q14.
Identifier: DOID:0070484
Synonyms: LGSS; neurofibromatosis type 1-like syndrome; NF1-like syndrome; NFLS; SPRED1-RELATED DISORDER
Parent terms: is a autosomal dominant disease; is a RASopathy; is a Cafe-au-Lait Spots
